Set: decreased keratinocyte proliferation
Species: Mus musculus (genes given as human orthologs)
Database: Harmonizome dataset MPO Gene-Phenotype Associations
Description: reduction in the expansion rate of keratinocytes by cell division (Mammalian Phenotype Ontology, MP_0009584)
Link: http://www.informatics.jax.org/searches/Phat.cgi?id=MP:0009584
Set type: phenotype
Association: gene-phenotype associations from phenotyping studies of knockout mice
Measurement: association by various assays depending on phenotype

Genes (10):
PPARD, CDKN1B, TP63, SHH, CD151, ITGB3, PPP1R13L, TNF, IL17C, FERMT1
